cutaneous mycosis
Homo sapiens, Harmonizome dataset DISEASES Text-mining Gene-Disease Association Evidence Scores

A fungal infectious disease that results_in infection of the keratinized layers located_in skin, located_in hair or located_in nail, which extends deeper into the epidermis, has_material_basis_in Fungi and results_in_formation_of skin lesions. (Human Disease Ontology, DOID_0050134)

Set type: disease
Association: gene-disease associations from automated text-mining of biomedical literature
Measurement: association by text-mining

Genes (128):
ELOA3BP, TECR, CARD9, B4GALNT2, SQLE, KATNAL2, ADGRL1, TRIM4, ELOA3P, TRIT1, SUB1, POLR2B, CD4, CDCA2, RGMB, ACSM2A, KCNB1, CIC, CLEC6A, GSTM4, MSMO1, CLEC4E, RPS3, CD209, DEFB4A,
PIAS2, ANO7L1, SPATA21, CDO1, PLEKHG5, ALDOC, CTNNA3, LTF, LSR, XRCC5, ALDOB, HLA-DMA, PCSK6, CBS, CAPNS1, STYK1, ALDOA, PPP1R14A, ARHGEF16, NLRP3, GFER, KRT9, FES, MS4A2, CAMP,
WAPL, RDH11, OR10R2, S100A7, APOLD1, KLRC1, CD70, LORICRIN, CLEC2A, CAT, LIG4, TPT1, C5AR1, CILK1, OTC, MRC1, MTTP, MDH2, MDH1, LGALS4, CD68, CTSB, DSG3, DSG1, TLR1,
OR4F29, XRCC3, XRCC6, SOD2, SH2D1A, CSN1S1, PAX8, CD86, SDHD, PPIG, CCL13, CARD17P, IFNG, CCL5, PKLR, REL, PKM, HPGDS, IVL, FLG, LYZ, CMA1, CARTPT, ALB, CD19,
CXCR3, FLNA, SYK, USP9X, XRCC1, CD276, TGFBR2, ERCC2, CABIN1, MMD, FLNC, ACTG1, NOD2, GSTT1, GSTT4, TIMP1, IL10, PTCH1, MUC5B, FN1, NF2, ITGA2, KRAS, B3GAT1, SMUG1,
HLA-B, MMP2, TSPO
